# DG(18:1n9/0:0/20:4n6)

Organism: Homo sapiens
Source: Harmonizome dataset HMDB Metabolites of Enzymes
Set type: metabolite
Association: protein-metabolite associations by manual literature curation
Measurement: association by literature curation

Genes (108):
CDS1, DGKG, MOGAT1, PNLIPRP1, PLCB2, PRKCD, LPL, DAGLA, DGAT2L6, DGAT2, PLPP1, LIPE, AWAT1, BRAF, PLCZ1, LIPC, PRKD1, SGMS2, ARHGAP29, ROCK1, CDC42BPA, ARHGEF2, ARAF, PLCE1, PRKCA,
CEL, PITPNM1, UNC13A, PLCD1, LIPG, DGKI, GAL3ST1, DGKH, MOGAT2, TRPC7, PGS1, DGKB, DEF8, PLPP2, AGK, CIT, KSR1, PNPLA2, DGKK, MYO9B, PNLIPRP2, CHPT1, CDC42BPB, RAPGEF2, DGAT1,
PLCG2, ARHGAP45, AKAP13, PRKCG, PNPLA4, RASGRP2, ROCK2, PRKCE, PLCD4, RASGRP1, DGKE, PLEKHM3, PLCB1, PLCB4, PRKCH, LIPF, PRKD3, PLEKHM1, DGKD, PLCB3, RAF1, CDS2, PNLIP, TNS2, DGKA,
DGKQ, PCYT1A, CDC42BPG, PRKCI, PNPLA3, TRPC3, VAV3, DAGLB, PRKCB, RASGRP4, TRPC6, SLC27A1, STAC3, PLPP3, UNC13C, MOGAT3, ARHGEF28, PLCH2, PLCG1, SGMS1, PLCH1, PLCD3, KSR2, GMIP, VAV2,
PRKD2, AWAT2, UNC13B, PNLIPRP3, RASSF1, PRKCZ, CDIPT, PRKCQ

Link: http://www.hmdb.ca/metabolites/HMDB56206
